# PRR12 (proline rich 12)

Organism: Homo sapiens
Source: ChEA3, GTEx co-expression library
Content: the 300 genes whose expression follows the factor's most closely across GTEx samples

Co-expressed genes (300):
CHD8, PTPN23, DVL2, PLEKHG5, UNK, UBTF, PRRC2B, ULK3, AHDC1, POMP, E4F1, SRCAP, NCOA6, PLA2G4B, CDC42BPG, NUMA1, HPS4, LDB1, GIGYF1, NVL, ZNF250, ZNF512B, ARID1B, TSC2, ZNF133,
PLXNA3, DIDO1, NYNRIN, DOP1A, ABCC10, TRRAP, TUBGCP6, RAI1, SMPD4, ZNF662, ATN1, HECTD4, CIRBP, PLCH2, BPTF, KMT2D, JMJD7, IP6K2, SUN1, KMT2A, CROCC, NCOR2, DGCR2, MMS19, MAML3,
VPS11, C1orf35, ATF6B, RUSC1, KANSL1, ZNF439, EME2, VPS39, FCSK, SNRNP70, TNFRSF25, CPSF7, AP1G2, PLXNB2, EXPH5, VANGL2, RIC3, CREBBP, ZNF335, CROCCP3, NISCH, GOLGA2, TBC1D20, RTEL1, ERCC3,
PRPF6, KDM4C, CARMIL3, STRIP1, DPH1, CABIN1, TNRC18, PCGF3, ZSWIM8, PHF2, HR, CUL9, CHD6, POGZ, BRD1, SKI, TNRC6A, TSC1, EP400, SRSF5, RALGAPB, SH2B1, SH3GLB2, WDR33, MAML1,
TSNARE1, MATCAP1, GTF3C1, CCNL2, PRPF39, TMED5, ZNF446, NSG1, ZNF793, RTL10, MXD4, PI4KB, CNOT3, PUM2, ZNF767P, FHIP2B, MRI1, CXXC1, ELOC, ZNF786, ESYT3, HCN3, TCTN2, EEF2K, PNISR,
DDX17, LRIG2, NAB1, NTN5, BICDL1, GNB3, SMARCC2, KDM5C, CENPT, PARD6G, CUL7, RAB40C, PIAS3, ZNF418, PYGO2, ZNF273, WBP1, USP21, PLEKHD1, GBF1, PHC1, NXF1, NELFA, ACVR2A, MED23,
EDC4, LINC02210, SETD5, ING5, PPP1R37, TMEM63C, EP300, MRPL47, LENG8, CNOT2, SLC26A5, USP20, RNF181, ZNF384, GTF3C6, CEP170B, ACAP3, NEURL4, KDM4A, SPEN, ZNF142, QRICH1, GRID2IP, PPT2, REV1,
JAG2, PAK2, BICRAL, ITFG2, MIDEAS, MADD, GPRIN2, LZTR1, TTC39B, PPFIA3, MAN1B1, MZF1, FZR1, POLE4, ANKK1, NSD1, GTF3C5, CAMSAP3, P3H3, MAP3K12, UBN2, MRNIP, ZNF862, PLCG1, ARVCF,
MINK1, COQ4, DNAJC15, CALCOCO1, AHNAK2, EPHB3, QSOX2, RALGAPA1, ZC3H11A, ING4, R3HDM2, TFAP2A, DPH3, LUC7L3, LTO1, CCDC120, L3MBTL1, PKD1, CMC2, ZNF497, MEN1, ZNF500, VPS36, NFRKB, PPIP5K1,
DROSHA, ANKRD11, RHOT2, POU2F3, RUSF1, SRRM2, MAPK8IP3, DMKN, STAG3L5P, CLK2, CDON, MAU2, EXOC7, RTL5, NKTR, TNK1, RALGDS, RPRD2, FLYWCH1, RNF227, ANKZF1, DDX51, TELO2, BICRA, LY6G5B,
KCTD15, DDX39B, RBFOX2, VPS52, PRKRIP1, PPP4R2, FAT2, LRRC14, ARID1A, LRIG3, TCHP, SKOR1, DEGS2, ACOT13, NIPAL2, MTCL2, CELSR3, UNC45A, TMEM126A, NXPH4, OSGEP, ANKRD35, CPSF6, PAM16, CC2D1A,
PIDD1, GSE1, SLC24A5, ILF3, TMC2, GATA3, WNT4, STRCP1, SZT2, CTNNBIP1, ZNF551, ATG2B, PPP2R3C, XKR7, SSH3, SFXN3, TUFT1, EMC2, EMC8, ZNF157, NAB2, DGCR8, SFSWAP, ZFYVE26, KRT1
